Organism: Homo sapiens
Source: DisGeNET, all sources
Class: Disease or Syndrome

Score 0.3 or more (1):
PTEN

Score 0.1 to 0.3 (3):
GNAQ KRAS SLC35A2

Score below 0.1, mostly text-mined (3):
OPN1LW, ACD, UNC5D

Disease: Anisometropia
UMLS: C0003081
